Organism: Saccharomyces cerevisiae
Source: ChIP-Atlas target genes
Method: ChIP-seq peaks within 1 kb of the transcription start site, averaged over public experiments; at most 1,000 genes are listed

Genes ranked by mean peak score (672):
HXT5, YFL068W, YER190C-B, YLR162W, YLR161W, YLR159W, YLR156W, RRT15, MDV1, YCR108C, GAL2, EMP46, FPT1, PRY2, COS5, YFR057W, COS7, COS3, COS2, YAL067W-A, PAU8, PAU16, HSP31, YNR077C, YNR075C-A,
PAU6, PAU18, GMC1, YOL166W-A, MIP6, YPR158W-A, YOR142W-A, YOL103W-A, YMR051C, YMR050C, YML045W-A, YLR256W-A, YGR161C-C, YGR038C-A, YER160C, YER159C-A, YDR316W-A, YDR098C-A, YBR012W-A, YER189W, YEL075C, YEL073C, TRP1, SOK1, GAL3,
SDH8, MRPL37, MET5, IML1, UBC13, RLI1, HXK1, HOI1, RRP15, BOI1, THI80, YNL042W-B, YIP3, YKL096C-B, UTP11, MTC2, CWP2, MSH4, YPR158C-C, YPR137C-A, YPL257W-B, YPL257W-A, YOL103W-B, YML040W, YML039W,
YLR227W-A, YLR159C-A, YLR157C-C, YLR157C-B, YLR157C-A, YLR156C-A, YLR154C-H, YJR027W, YJR026W, YGR027W-A, YER138C, YER137C-A, YDR365W-A, YDR261C-D, YDR261C-C, YAR010C, TKL1, OPY2, SRP21, DGR2, YGL006W-A, PMC1, RRN10, RPL19B, LSM2,
TPI1, ITT1, STF2, SHH3, YOL024W, IFM1, SCM3, RGT2, DUS4, URB1, PRP40, ARC19, TPD3, TFC1, PTC4, SML1, NTE1, HUG1, CMP2, HEM2, ICL1, CAF40, ASE1, YKR075C, MSA2,
ECM4, QNS1, SEC20, PUS6, LCD1, YHI9, TEX1, RTC4, DAP2, RPL9B, FKH2, PES4, YML133C, YLL066W-B, YHR218W, YHL049C, YBL111C, SWF1, ECM18, ARO1, YRF1-8, YRF1-7, YRF1-6, YRF1-5, YRF1-3,
YRF1-1, YPR202W, YOR394C-A, PDR18, PAU22, PAU21, SKO1, NKP1, ATO3, YJL052C-A, TDH1, PEP8, PAU1, PAU14, YEA4, VAB2, YFL064C, YDC1, YOR192C-B, YLR410W-B, YLR410W-A, YGR161W-B, YGR161W-A, YFL002W-B, YFL002W-A,
YER138W-A, YDR210W-B, YDR034C-D, YDR034C-C, YCL020W, YCL019W, KSS1, YPT53, YNL092W, PUP2, ENO2, ENO1, YIL102C, URM1, ECM10, SPC97, ATG7, YML119W, NGL3, UPA2, GLC8, ELP6, ERD2, DCS2, TOA2,
NUP192, MPE1, LOH1, YPR158W-B, YML045W, YDR316W-B, REE1, YOR316C-A, FAA1, COT1, ECM9, RVS161, ADY2, DUG3, YER188C-A, PCA1, COS6, YOR238W, ABP140, PGC1, SMB1, MIG3, CHZ1, COS1, ECM23,
PAU9, PAU10, SRO7, TMA23, RRN9, PRP24, YJL163C, YER010C, KTA1, TOS3, TIR1, APA1, YHS7, SMC1, ANS1, RPL12B, RAD30, MDM12, COQ10, NGK1, GMC2, YOL131W, DCG1, DAL2, RRB1,
REC114, JLP2, ERB1, HTB2, HTB1, CYC3, CDC19, HSP42, YBR200W-A, DER1, YGL230C, YAH1, VIK1, EMC4, TCD2, GPX1, COS4, PST2, YNL115C, RPC19, DBP2, NOC3, CMS1, UBP16, CCP1,
ATG34, RPS6B, RPS6A, YPT11, RPS19B, MRPL6, ADE2, ECM11, PRS4, TIM18, HHT1, HHF1, FLR1, TSR3, DNL4, GSP2, RCE1, YLR257W, SLX4, GSY2, YIL165C, NIT1, MATALPHA2, HMRA2, HMRA1,
HMLALPHA2, YLR462W, PAU4, ELF1, ECM15, YPL264C, YPL229W, USV1, YIL060W, RGI2, TRS31, SNP1, HXT2, YML003W, GLO1, SCY1, GUP1, GDH3, YCR041W, UBC8, UBC4, UBC12, UBC11, TEC1, YCT1,
JJJ3, SUR2, ATP5, RPL20B, DGK1, VPS27, SWM2, RPC34, ELO1, FRE4, ECM22, YPR203W, YHL048C-A, YFL065C, COS8, YET3, SGN1, MHF1, DUF1, ADH1, TIM10, YKL183C-A, LOT5, HRI1, SPO11,
MLG1, GCV1, ZUO1, XKS1, SKI6, SEN34, YKE4, TIM44, AAD15, YMR175W-A, SIP18, ECM5, MKK2, CCW12, AHP1, NPR3, NCE103, OPT2, CWC2, YOL162W, PAU20, TFS1, PEX22, YKR041W, BDF2,
YPR003C, CDA1, SMN1, PPX1, PHO87, YGL204C, YBR242W, VVS1, MDH3, DML1, TDH3, ISC10, DMC1, TSC13, SLX5, NOP1, RPB7, QCR6, PHO4, HBN1, GCN4, FRM2, YCL068C, YOR289W, YHR054C,
CUP1-2, CUP1-1, YJL028W, YJL027C, SLN1, SED1, RNR2, YNL018C, SDH9, YCL001W-B, PUB1, PTP3, PAI3, TRX1, PDC1, YPR137C-B, YNL054W-A, YJR028W, TEF2, TEF1, ADG3, EXG1, COA6, ACO2, YAL037W,
YAL037C-A, YPL060C-A, YJL114W, YJL113W, YHL009W-B, YHL009W-A, PGK1, MER1, FBA1, BLI1, FOX2, VPS53, RPS24A, PAU3, ATP1, YOR072W-B, YIL092W, SPT7, SGO1, RSM25, YDR365W-B, YDR262W, YDL009C, APC11, CLB5,
MUD1, SRL3, RBK1, HIS4, HHT2, HHF2, STT4, AIM45, YPR159C-A, GPH1, TAL1, ILV5, GPM1, UTR5, MTC7, HYP2, ANP1, TIM13, PFS1, TDH2, TRM11, YCR090C, UBP9, TCP1, PDS5,
NOT5, GDI1, CCT6, RPS0B, MTH1, MRX21, BCL1, YNL034W, YDL022C-A, SLS1, RRN5, RPL28, RPL27A, PUT1, DIA3, SUR1, LCL1, MIM1, MDM38, LAG2, YLR179C, YOR389W, PMP2, PMD1, GTT3,
FDH1, ELP3, ELO3, KAR3, REC8, HAA1, FBP1, YOR142W-B, YGR067C, VBA3, SCS3, PFA3, MET13, HOS1, FAR3, COG8, TRM13, YDR034C-A, UTP22, YER137C, HSP150, UBC9, UBC5, TGL2, TCM62,
ECM21, CYR1, CTK2, YLL032C, VPS21, UBP15, SPC25, RAD7, OM14, MPC3, ISC1, HCM1, BUD31, BOP3, ATG10, AFG3, ADH2, SGE1, BIO2, YIL054W, PPT1, PAN1, MNN4, GPP1, ASN2,
YIH1, TAH1, DIP5, YJR124C, YGR050C, SCM4, RPL15B, PTR3, FCY22, CDC14, YGR174W-A, CBP4, BUR6, VMA13, GLN1, YGL260W, SBP1, PAU11, MAM3, GPD2, GPD1, SLO1, YDR261W-A, LGE1, LEE1,
YOL019W-A, TOS7, SPC29, IES6, GLY1, MCM3, BUD5, YMR321C, YCR024C-B, TNA1, RAD2, PMP1, TYE7, YNL208W, YBR085C-A, PSH1, PCK1, RSM26, AIM25, SPS1, THI13, PAM16, ATP25, PPH22, TYW3,
TIM9, RPL3, RPL10, GAT1, FRS2, FMP25, BUD20, YHR173C, PHO84, CTR2, FAA4, YDR524C-B, SNA2, AGE1, YJL043W, YEF3, RPS24B, PYK2, PMT7, MHP1, GYP6, YJR056C, UGA4, BNI5, YKU70,
YHR033W, YBR013C, RPL8A, RPL7A, RPL4B, PSF1, GRX7, EFM3, SPO24, YAT1, YMR046C, YMR045C, YBL005W-B, YBL005W-A, RPS4A, RIF1, ZDS1, PCL5, MET3, SPO1, RPL4A, RPL2B, EDS1, BEM1, ASI1,
YCL048W-A, SKN1, SPE1, YNG1, YML054C-A, YML053C, URA4, RPL15A, PAU19, ADE16, YLR036C, PAU23, MATALPHA1, HMLALPHA1, WHI5, TGL5, SOP4, RPS22A, RPS14B, MET6, LPX1, IES5

Factor: ORC1 (origin recognition complex subunit 1)
